Set: Naloxone
Species: Homo sapiens
Database: Harmonizome dataset CTD Gene-Chemical Interactions
Description: A morphinane alkaloid that has formula C19H21NO4. (Chemical Entities of Biological Interest Ontology, CHEBI_7459)
Link: http://ctdbase.org/detail.go?type=chem&acc=D009270
Set type: chemical
Association: gene-chemical associations by manual literature curation
Measurement: association by literature curation

Genes (44):
- ACTA2 (actin alpha 2, smooth muscle)
- AKT1 (AKT serine/threonine kinase 1)
- AVP (arginine vasopressin)
- BAX (BCL2 associated X, apoptosis regulator)
- BCL2 (BCL2 apoptosis regulator)
- CALCA (calcitonin related polypeptide alpha)
- CASP3 (caspase 3)
- CCK (cholecystokinin)
- CCL2 (C-C motif chemokine ligand 2)
- CCL5 (C-C motif chemokine ligand 5)
- CES1 (carboxylesterase 1)
- CRHR1 (corticotropin releasing hormone receptor 1)
- DRD4 (dopamine receptor D4)
- FGF2 (fibroblast growth factor 2)
- FOS (Fos proto-oncogene, AP-1 transcription factor subunit)
- GSK3B (glycogen synthase kinase 3 beta)
- ICAM1 (intercellular adhesion molecule 1)
- IL1A (interleukin 1 alpha)
- IL1B (interleukin 1 beta)
- IL2 (interleukin 2)
- IL6 (interleukin 6)
- LHB (luteinizing hormone subunit beta)
- LTF (lactotransferrin)
- MAPK1 (mitogen-activated protein kinase 1)
- MAPK3 (mitogen-activated protein kinase 3)
- MME (membrane metalloendopeptidase)
- MMP9 (matrix metallopeptidase 9)
- NOS1 (nitric oxide synthase 1)
- NPPA (natriuretic peptide A)
- OPRD1 (opioid receptor delta 1)
- OPRK1 (opioid receptor kappa 1)
- OPRM1 (opioid receptor mu 1)
- POMC (proopiomelanocortin)
- PRL (prolactin)
- REN (renin)
- SELL (selectin L)
- SLC2A4 (solute carrier family 2 member 4)
- SMPD1 (sphingomyelin phosphodiesterase 1)
- TAC1 (tachykinin precursor 1)
- TH (tyrosine hydroxylase)
- TLR4 (toll like receptor 4)
- TNF (tumor necrosis factor)
- TP53 (tumor protein p53)
- UGT2B7 (UDP glucuronosyltransferase family 2 member B7)
